histone ubiquitin ligase activity (GO:0140852)
Mus musculus, miEAA, GO Annotations indirect mature

microRNAs (3):
- mmu-miR-3087-3p
- mmu-miR-3470b
- mmu-miR-7b-5p
